Gene list: TG(14:1(9Z)/20:4(5Z,8Z,11Z,14Z)/20:5(5Z,8Z,11Z,14Z,17Z))
Species: Homo sapiens
Database: Harmonizome dataset HMDB Metabolites of Enzymes
Link: http://www.hmdb.ca/metabolites/HMDB48180
Set type: metabolite
Association: protein-metabolite associations by manual literature curation
Measurement: association by literature curation

Genes (34):
APOA1 APOA4 APOA5 APOB APOC3 APOE CD36 CEL CES1 CETP CPT1A CPT1B CPT2 DGAT1 DGAT2 LIPA LIPC LIPE LIPF LIPG LPL MGLL MOGAT1 MOGAT2 MOGAT3
MTTP P4HB PLB1 PNLIP PNLIPRP1 PNLIPRP2 PNPLA3 PNPLA4 SLC27A1
